# TNK2 human kinase ARCHS4 coexpression

Organism: Homo sapiens
Source: Enrichr library ARCHS4 Kinases Coexp
Set type: genes whose expression correlates most with the named gene across public RNA-seq samples
Resource: http://amp.pharm.mssm.edu/archs4

Genes (299):
THRA, ZDHHC8, MYO15B, ADCYAP1R1, ATXN7L3, FGD3, CLASRP, NDRG2, PLEKHB1, RP11-1212A22.1, OLIG2, KCNAB2, SEPTIN5, IQSEC1, ABCA2, NPIPA1, NPDC1, SETD1B, ABCA7, LYNX1, GIGYF1, INPPL1, FBRS, SKI, ZC3H7B,
EFHD2, ATP13A1, PARP10, SBNO2, NACC2, CRTC1, PLXNB3, TNFRSF14, ZBTB7B, MAN2A2, WASH2P, PLEC, GNAI2, FAM168A, DAAM2, SYN1, ABHD17A, PBX2, VPS9D1, PAQR6, NBEAL2, CSK, MYO9B, NRGN, MED25,
GPRC5B, CALM3, SBF1, NADK, KLF16, PI4KA, NLRC5, NFIX, SNCB, PIP5K1C, ATXN2L, ABR, MMD2, GABBR1, CLCN7, IDUA, ARHGEF2, UNC5A, CYTH1, SIN3B, ZNF276, STK11, KCNC3, PTGDS, SCD5,
EHBP1L1, PPP6R1, CASKIN1, TNR, ACAP3, KCNJ10, HIP1R, PCNX3, ZCCHC24, HCN2, SYMPK, PRR12, REXO1, GDI1, PGGHG, ADD1, ZSWIM8, SGSM2, CLSTN1, KIAA0513, USF2, FAM193B, PPP1R9B, CABIN1, ARRB2,
PRKAR1B, DVL1, SRRM2, ANAPC2, MTSS2, AGAP2, TLE5, TSC22D4, EVL, ARFGAP1, TBC1D17, NRXN2, PLCH2, PNPLA6, TCIRG1, FAIM2, GRIN1, NDOR1, ARHGAP45, FZR1, MLLT6, ATP2A3, ADGRB1, TAF1C, NUMA1,
SAP25, RASGRP2, PTPN23, WBP2, KDM4B, CSNK1G2, KCNH3, NISCH, DGKQ, ANKRD24, HDAC10, CHD3, KMT2B, NEURL4, TRAPPC14, SCRIB, PPP6R2, PACSIN1, DGKZ, SNPH, TMC8, CALCOCO1, ZMIZ2, ARHGEF1, SUN2,
WAS, GMIP, MBD6, SH3BP1, CPLX1, DGCR2, LTBP3, SPOCK2, GRK2, MYO18A, PACS2, AKNA, LENG8, RUNDC3A, SLC12A9, CCDC88B, CUL9, CLSTN3, RP11-958N24.1, AGAP3, GNB2, ZNF316, PTK2B, FBRSL1, TGFB1,
KAT2A, TMEM94, INTS1, FBXO41, YPEL3, BTBD2, ARHGAP27, ARHGAP4, FAM163B, BRSK1, PKD1P1, WDTC1, TMC6, PPP1R12C, RNF166, ADGRB2, COL20A1, CBX7, PILRB, MAP3K10, ULK1, SOX8, ARAP1, MAP7D1, TPCN1,
TUBGCP6, RASSF2, RNF44, MAPK8IP1, BCAN, CSPG5, DENND4B, KIFC2, CAPN15, TECPR1, MAP3K11, ENGASE, TAOK2, ZNF865, GRINA, DLG4, KLF13, TSC2, ZER1, CIC, PSD, PRRC2A, MICAL1, STAT6, HDAC5,
PREX1, SNRNP70, CLIP2, EML3, ARRDC2, FAM53B, NCOR2, MADD, SIPA1, LMTK1, RHOT2, KLC2, OGFR, PACS1, PBXIP1, NLRP1, NCDN, MED15, CAMKK2, GAK, PITPNM1, TYK2, RNPEPL1, MAN2C1, PDZD4,
MEF2D, TOM1L2, PKD1, KCNJ9, SLC22A17, CTDSP1, DNM2, RGL2, VAMP2, PKN1, CICP14, LMTK3, PCDHGC3, SH2B1, MINK1, FHIP2B, SCAF1, DNAJB2, PLEKHM2, FOXO4, ATN1, RPS6KA4, CEP170B, SF1, ITPKB,
STMN3, GIT1, ASPNAT, KMT2D, MXD4, LMF2, CAMTA2, ABTB1, TEPSIN, ATG2A, TNRC18, PLCB2, OLIG1, SPTBN4, TMEM63A, SYNGAP1, TMEM259, SIRPA, ITPK1, TPPP, SH3GLB2, LRCH4, FMNL1, RALGDS
